Organism: Homo sapiens
Source: GenCC gene-disease validity submissions

Genes (1):
- KCNC1 (potassium voltage-gated channel subfamily C member 1): definitive (autosomal dominant, Ambry Genetics); strong (autosomal dominant, Labcorp Genetics (formerly Invitae)) PMID:25401298 PMID:31353862; supportive (autosomal dominant, Orphanet) PMID:25401298; definitive (autosomal dominant, G2P) PMID:25401298; 1 more

Disease: progressive myoclonic epilepsy type 7
Identifier: MONDO:0014521
